Relations of Homo sapiens ADGRA2 in curated interaction databases, through Pathway Commons

ADGRA2 interacts with CCNDBP1 (IntAct/BioGRID) [PMID 32296183]; DLG1 (IntAct/BioGRID) [PMID 15021905, 24550280]; MTDH (BioGRID) [PMID 22199357]; RYK (BioGRID) [PMID 21875946, 33961781]; TOP3B (BioGRID) [PMID 35748872].